Organism: Homo sapiens
Source: Human Reference Atlas ASCT+B tables
Organ: small intestine

Protein markers (2):
- Podoplanin
- PECAM1 (platelet and endothelial cell adhesion molecule 1)

Cell type: lymphatic, small intestine
Located in: Lamina propria/Gut associated lymphoid tissue (GALT); submucosa
